GO0033235 positive regulation of protein sumoylation
Mus musculus, miEAA, miRWalk GO mature

microRNAs (15):
mmu-mir-10a, mmu-miR-10a-5p, mmu-miR-124-3p, mmu-miR-133a-3p, mmu-miR-140-5p, mmu-miR-155-5p, mmu-miR-1a-3p, mmu-miR-206-3p, mmu-miR-21a-5p, mmu-miR-26a-5p, mmu-miR-29b-3p, mmu-miR-301a-3p, mmu-miR-31-5p, mmu-miR-340-5p, mmu-miR-9-5p
